Organism: Homo sapiens
Source: Harmonizome dataset HMDB Metabolites of Enzymes
Set type: metabolite
Association: protein-metabolite associations by manual literature curation
Measurement: association by literature curation

Genes (34):
- APOA1 (apolipoprotein A1)
- APOA4 (apolipoprotein A4)
- APOA5 (apolipoprotein A5)
- APOB (apolipoprotein B)
- APOC3 (apolipoprotein C3)
- APOE (apolipoprotein E)
- CD36 (CD36 molecule (CD36 blood group))
- CEL (carboxyl ester lipase)
- CES1 (carboxylesterase 1)
- CETP (cholesteryl ester transfer protein)
- CPT1A (carnitine palmitoyltransferase 1A)
- CPT1B (carnitine palmitoyltransferase 1B)
- CPT2 (carnitine palmitoyltransferase 2)
- DGAT1 (diacylglycerol O-acyltransferase 1)
- DGAT2 (diacylglycerol O-acyltransferase 2)
- LIPA (lipase A, lysosomal acid type)
- LIPC (lipase C, hepatic type)
- LIPE (lipase E, hormone sensitive type)
- LIPF (lipase F, gastric type)
- LIPG (lipase G, endothelial type)
- LPL (lipoprotein lipase)
- MGLL (monoglyceride lipase)
- MOGAT1 (monoacylglycerol O-acyltransferase 1)
- MOGAT2 (monoacylglycerol O-acyltransferase 2)
- MOGAT3 (monoacylglycerol O-acyltransferase 3)
- MTTP (microsomal triglyceride transfer protein)
- P4HB (prolyl 4-hydroxylase subunit beta)
- PLB1 (phospholipase B1)
- PNLIP (pancreatic lipase)
- PNLIPRP1 (pancreatic lipase related protein 1)
- PNLIPRP2 (pancreatic lipase related protein 2 (gene/pseudogene))
- PNPLA3 (patatin like domain 3, 1-acylglycerol-3-phosphate O-acyltransferase)
- PNPLA4 (patatin like domain 4, phospholipase and triacylglycerol lipase)
- SLC27A1 (solute carrier family 27 member 1)

Set: TG(18:4(6Z,9Z,12Z,15Z)/18:3(6Z,9Z,12Z)/22:5(7Z,10Z,13Z,16Z,19Z))
Link: http://www.hmdb.ca/metabolites/HMDB55456
